Disease: Stage 0 Gallbladder Cancer AJCC v8
Species: Homo sapiens
Database: DisGeNET, all sources
UMLS: C4525297
Class: Neoplastic Process

Score 0.1 to 0.3 (3):
ERBB2, KRAS, TP53

Score below 0.1, mostly text-mined (364):
CYP1A1, VEGFA, IL6, EGFR, HIF1A, PIK3CA, PIK3CB, PIK3CD, PIK3CG, SGCB, AKT1, CCK, EPHB2, MAPK1, TNF, BCL2, CD44, CLIC1, CTNNB1, EZH2, GSTM1, MMP2, MMP9, OGG1, CD274,
APOB, CASP8, IDH1, PTEN, UQCRFS1, ZFX, PSCA, RIPK1, RALBP1, WIF1, ABCG8, MIR143, APC, BIRC3, BMI1, CDKN2A, CEACAM5, CRP, CCN2, CYP1B1, CYP7A1, DCC, DUSP1, ERBB3, GABPA,
GLI1, SFN, GSTT1, HLA-A, MYC, NFE2L2, PGF, ABCB1, SERPINB5, PIM1, PKM, MAPK3, PTGS2, SPOCK1, STAT3, TGFB1, TLR2, TLR4, TPT1, VIM, PROM1, PPIG, KEAP1, KRR1, TBC1D9,
PHLPP1, SSBP2, DKK3, HPGDS, STOML2, SYTL2, MEG3, AFAP1-AS1, MALAT1, MIR145, MIR146B, TPTE2P1, MINCR, H3P10, NAT2, ACTB, ADRA2A, ADRB3, GRK2, JAG1, AGT, AKT2, ALB, ALCAM, ALDH1A1,
ANXA2, BIRC2, APRT, FAS, FASLG, ATP5F1B, AXL, B2M, BDNF, BRAF, CA9, CALM1, CALM2, CALM3, CCKAR, KRIT1, CCNB1, CDC25A, CDK2, CDK6, CDKN1A, CDKN1C, CDO1, CDX2, CETP,
CCR5, CCR7, CLDN7, CR1, CSF3, CYP17A1, DNMT1, TYMP, EGF, EIF4E, EMP3, STOM, ERCC2, ESR1, FKTN, FEN1, FGF3, VEGFD, FOXL1, FOXM1, FLNC, GATA6, GCNT2, GPC3, GOT1,
GSTM3, GSTP1, HDAC1, HDGF, HGF, HK2, HLA-B, HLA-C, HSP90AA1, HSPD1, IL10, IL11, ITGA6, EIF6, JAK2, KPNA2, KRT19, STMN1, LASP1, LDHA, LEP, LEPR, LIFR, LPP, TACSTD2,
EPCAM, SMAD3, MBD1, MCM2, MDM4, MFAP1, MGMT, MIF, MLH1, MPG, ABCC1, MSH2, MSH3, MT-CO2, MTHFR, MUC2, MYBL2, CEACAM6, NME1, NOS2, NT5E, NTRK2, PA2G4, PC, PDK1,
PGK1, PGR, PHB1, PIN1, PKLR, PML, POLG, POU5F1, PPP1R10, PRKCE, MAPK8, PSAP, PVT1, RNASEL, ROCK1, RPL6, S100A8, CCL18, CXCL12, MAP2K4, SFRP4, SHBG, SHH, HLTF, SNAI1,
SNCG, SOD3, SREBF1, SST, SULT2B1, TAC1, TACR1, TAGLN, TCF12, TERT, TGFBR2, TGM2, THBS1, TIMP1, TIMP2, TP53BP2, TP73, TPD52, TRAF3, TRO, UCP2, VDR, VEGFC, VLDLR, BEST1,
XPC, XRCC1, ZBTB16, ST8SIA4, HMGA2, AXIN2, BAP1, SOCS1, EIF3D, CFLAR, SPHK1, MBD2, SKAP2, CLDN1, IL32, CYP7B1, SCAMP1, CROCC, FAM30A, SCO2, ABCB6, HIPK3, DLC1, NDRG1, YAP1,
CIB2, HTATIP2, OLFM4, TRIM31, RASSF1, NEDD4L, BRD4, ELP5, CIZ1, ABI3BP, TENM4, GNL3, PLEK2, LATS2, NOX1, FOXP1, BBC3, DKK2, UHRF1, PLCE1, CLDN18, CYP39A1, UBR5, HSD17B7, NLK,
WWOX, DLL4, RRN3, NSUN2, RNF125, PBRM1, TENM3, EIF5A2, TMPRSS4, TWNK, SLC12A9, SEMA6A, ACE2, FSD1, SLC25A22, CAMKMT, CPEB4, PDCD1LG2, CLPTM1L, ARHGAP24, FSD1L, AKT1S1, TPTE2, CYTOR, NEK7,
CREBRF, NMRAL2P, MACC1, LINC01194, MIR136, MIR182, MIR19A, MIR206, MIR223, MIR27A, MIR29C, MIR30A, MIR30D, MIR31, MIR33A, MIR34A, MIR342, MIR370, MIR372, MIR433, SNORA21, POU5F1P3, MNX1-AS1, POU5F1P4, UCA1,
SNORA74B, MIR33B, MIR421, MIR570, MIR663A, MUC5B, MIR765, HOTAIR, LINC01133, COMMD3-BMI1, LINC-ROR, NPTN-IT1, IATPR, GCASPC
